Disease: familial adenomatous polyposis 3
Species: Caenorhabditis elegans
Database: Alliance of Genome Resources disease annotations
Description: A familial adenomatous polyposis that has material basis in homozygous or compound heterozygous mutation in the NTHL1 gene on chromosome 16p13.
Identifier: DOID:0080411
Synonyms: FAP3; NTHL1-DEFICIENCY TUMOR PREDISPOSITION SYNDROME; NTHL1-RELATED CONDITION; NTHL1-RELATED DISORDERS
Parent terms: is a familial adenomatous polyposis; is a autosomal recessive disease
Evidence codes: IEA electronic annotation

Associated genes (1):
- nth-1 (Endonuclease III homolog): implicated via orthology, IEA based on NTHL1 (Hsa)
